Organism: Homo sapiens
Source: Enrichr library Rare Diseases AutoRIF Gene Lists
Set type: genes associated with a disease
Resource: https://amp.pharm.mssm.edu/geneshot/

Genes (16):
- LMNB1 (lamin B1)
- COL3A1 (collagen type III alpha 1 chain)
- NOTCH3 (notch receptor 3)
- STAM (signal transducing adaptor molecule)
- HTRA1 (HtrA serine peptidase 1)
- CTC1 (CST telomere replication complex component 1)
- TREX2 (three prime repair exonuclease 2)
- COL4A1 (collagen type IV alpha 1 chain)
- FBN1 (fibrillin 1)
- COL4A2 (collagen type IV alpha 2 chain)
- MYCN (MYCN proto-oncogene, bHLH transcription factor)
- TREX1 (three prime repair exonuclease 1)
- CACNA1A (calcium voltage-gated channel subunit alpha1 A)
- FOXC1 (forkhead box C1)
- DEDD (death effector domain containing)
- ATM (ATM serine/threonine kinase)

Gene set: Vasculopathy retinal with cerebral leukodystrophy
